Organism: Mus musculus
Source: MSigDB 2026.2.Mm, GO biological process

Members (24):
Aars2 Akt1 Aurkb Banf1 Cgas Cul5 Enpp3 Igtp Irgm1 Irgm2 Lyplal1 Parp1 Pcbp2 Peli2 Ppp6c Prkdc Prmt5 Rictor Smpdl3a Spsb3 Trex1 Trim30a Usp18 Zdhhc18

Gene list: GOBP_NEGATIVE_REGULATION_OF_CGAS_STING_SIGNALING_PATHWAY
negative regulation of cGAS/STING signaling pathway
Exact source: GO:0160049
